Organism: Homo sapiens
Source: Harmonizome dataset Pathway Commons Protein-Protein Interactions
Set type: interacting protein
Association: protein-protein associations from low-throughput or high-throughput protein-protein interaction data
Measurement: association by data aggregation

Genes (1026):
TNK1, EXOC1, PICK1, KIDINS220, SEPTIN9, SH3GLB1, ARHGAP1, GBA1, PSMA5, RPL27A, ARHGEF2, FLOT1, RPS6KA1, MARK2, HMGB1, NUCLEOLIN, GNAI2, WASHC2A, IGF2BP3, GOSR2, BIN1, ROCK1, ARHGEF1, PICALM, ACLY,
VPS4B, MTR, EPS8, AIMP2, EIF3B, FLNB, RPA2, CPSF6, VPS29, SCFD1, PTPN1, RHOG, RHOF, RPL8, RAB33B, PAFAH1B2, EPHB2, RPS25, RNH1, NDUFA9, ULK3, STARD10, PIK3R1, PDIA6, H2BC12L,
CDC42BPG, SPC25, SEC61B, IRF9, ARPC4, C1QBP, PPP2R1B, ARCN1, RPL35, LAMP2, CCT2, PIN1, SNRPD3, CPNE3, CTNND1, UNC93B1, HIP1, KLC2, ARL8B, MRTO4, SKP1, EIF4H, NCBP1, PHB1, YWHAH,
PRKCD, SEPTIN7, CCT5, PPP1R7, NCAPG, RPLP2, CSNK2A1, GRB2, FERMT1, PSMB3, NDUFS3, RAB5A, MYO6, DAB2, KIF4A, ANKRD11, EHD1, KARS1, ERLIN1, VAC14, CAP1, PDHB, TEC, RAB3GAP1, STXBP2,
RPL12, HNRNPH2, NAPA, PPP4R3A, LASP1, SLC25A1, RAN, PRKAR2A, XPO7, DGKK, RAB21, ATP5F1C, ARHGAP17, PRMT1, TBC1D4, CELF2, KNTC1, RPL29, RAB43, REPS1, JAK1, KPNA2, SEC61A1, LANCL1, ANXA1,
PFKP, BMP2K, RPL36, SEPTIN2, NHP2, UBC, NRAS, ELMO3, CTSA, PTPN9, SEC31A, HNRNPF, GAA, RAB20, CLCN7, RPS15, SEC23A, VPS33B, MRPS28, KRT2, PTP4A1, GSTO1, TBC1D15, KIF1A, RIC8A,
EEF1B2, ANXA7, DIAPH1, PLEKHA7, ANXA3, PLEC, CADPS2, ATP6V1C1, EIF3K, PRAF2, MAPKAPK2, BLOC1S6, EIF3F, GNB1, EIF2B3, BAZ1A, GOPC, PPP2CA, RANGAP1, VPS45, FNBP1L, VRK1, ITGB1, PSMD13, SNX9,
GTPBP1, PLS1, DYNC1LI2, RPL13A, RIN1, RAB7A, RTCB, FIG4, UBE2L3, PPP5C, UCHL3, RPL28, OSBPL10, TOM1, CDC5L, SAR1A, HAUS1, COPB1, STX18, ARFRP1, COMT, PPP2R2A, BAG6, GLRX3, RBX1,
IPCEF1, CNOT1, AP1G1, KIF5B, RAB19, SET, STIP1, LYN, PPM1B, STAT5B, YWHAG, SRSF9, KRT1, SEC24C, ASPSCR1, GRIPAP1, SIPA1, CDC23, SNX17, EPB41L2, HIP1R, ACAP2, SCAMP2, EXOC2, ATG5,
PSMB1, YWHAB, EIF5, LMO7, GAR1, STX5, CHMP5, MTOR, RCC2, TPX2, PITPNM1, ARL5A, STEAP3, ERLIN2, ATP5F1A, CHMP1B, SACM1L, DIMT1, STX16, STX12, SNTB2, CORO1C, YBX1, RIF1, BLOC1S5,
TTC19, HLA-C, DGKQ, PIK3C2B, COG4, ILF3, VPS11, SDF4, SIGMAR1, SH2D3A, RRAS, RBBP4, NIBAN2, CANX, TNFAIP8, BAIAP2, RABL3, ARFGEF1, MYL12B, TSC1, NDUFV2, RAB5B, USP39, STX3, ACSF2,
ANKFY1, PACSIN2, RSU1, OLA1, XPOT, HCFC1, ALDH1B1, USP15, RPL14, PAICS, SCAMP4, USP9X, SNX14, ASAH1, RASL11A, CTNNB1, AP1S1, DYNLL1, RAP2B, SCAMP1, KIFC1, COG3, RAB23, FGD4, PTPN6,
RAB11B, CLN5, ELAVL1, CLPB, PLIN3, USH1C, FN1, SNX8, SRSF1, STX8, FAU, TAP2, SLC25A33, VPS28, ITGA5, SNX15, CNPY3, POLR2C, PDAP1, XRCC5, YWHAZ, PSEN1, AHNAK, COPG1, CIB1,
IGF2R, TLN1, KRT5, RAB1A, DDX1, MYL6, EPHA2, PRDX3, DCTN2, OSBPL3, LDHA, PGAM5, SNX6, CHMP1A, EIF4A1, RACK1, ARPC3, NUP205, MACF1, AGK, SMAP2, RAB9A, TRIM28, ACTN4, PLEKHA2,
SNRPE, SMAD2, CAPZB, PRDX6, AP2A1, STARD7, LIN7C, TPR, VAMP8, MYO7B, MCM2, YKT6, RMND1, ACACA, NPM1, PDS5B, TBC1D9B, RAB10, DNM1L, HSPG2, APOBEC3C, MRPS6, MYH10, EGFR, ZWINT,
STX4, LAMP1, SNX12, EXOC6, SNX7, CHP1, VPS18, SUB1, SFT2D2, VPS52, COMMD3, HLA-B, EIF2B2, RALB, CLASP2, SEC22B, CALM1, RAPGEF4, TFAM, SSBP1, SLC30A9, PFKL, HNRNPDL, DOCK5, ATR,
LSM12, NSMCE3, ITGAV, STON2, AP3D1, ESYT2, DHX30, CKAP5, RPL7, XRCC6, MSN, H2AZ2, SNX13, LDHB, MCM3, RPA1, CHEK1, RPS6KA4, RAB2A, ERBIN, TLN2, VIPAS39, HAUS3, MPP1, MAP1S,
PSMG1, NOP58, VAPA, RPS6KA3, PRKDC, PHB2, TARS1, KRT18, DST, RPL4, LRRC59, HADHA, AP2M1, PDCD6, SHD, NAAA, RPS7, RPS10, RABAC1, PLEKHA5, ZW10, VTA1, MAP4, PITPNA, WASL,
FSCN1, OSBP, NACA, RAP1A, MVP, VASP, CASK, LRCH4, TUBB4B, PSMG2, ARL2, RUVBL2, PI4KA, AKT1S1, DOCK1, PLEK2, RPL21, MOB1B, DYNC1LI1, DOP1B, RTRAF, DYNC1H1, PDCD5, EPS8L3, VPS37B,
EIF2B4, ANXA2, PRMT5, RANBP17, GNAQ, BNIP1, HAX1, RB1, CAND1, HMGA1, CDC42BPB, RPL31, ABI1, RAC1, KHDRBS1, DYNC1I2, RPS23, PIK3R4, ARL6IP1, ARL1, CHMP2A, ITGA4, KANK2, PSAP, TAGLN2,
BET1, SNX27, PDZD8, PDCD6IP, GM2A, KIF20B, AP2A2, LAMTOR3, CSNK2A2, RIMS1, STK39, NUDC, ATP5F1B, DIDO1, SNAPIN, SSB, FLII, VPS26A, FDFT1, RHOT2, RPS6KA5, SMC4, H2AC1, PRKCB, RHOA,
MDH2, PRKAA1, SCYL1, CHMP6, ANXA11, GOLIM4, RPL15, TP53BP2, RAB17, GNAI1, DDX18, CPNE1, RBM12, PRPF4, TGM2, YES1, SMC1A, XPO4, TRAP1, TRIM24, WASH2P, PRKAG1, PHLDA3, HTT, TAOK1,
EMG1, SF3B1, QKI, H2BC11, CBX3, MOSPD2, PPP2R1A, ECSIT, RINT1, SYNE2, PLEKHA1, IQGAP2, FEN1, IST1, GOLPH3L, RPL23A, CDK11A, DNMBP, TJP2, ADAM10, GSTK1, PPT1, KPNB1, ATP6V0D1, CPLX1,
PSMA2, IPO5, CSNK2B, WASHC5, PCTP, STARD5, PTGES3, LRP10, NKIRAS2, SCARB2, FERMT3, FRMPD3, VPS39, GALC, EPB41L5, STAG1, ACTR3, SPTBN1, BAG2, ARF4, RANBP1, LSG1, GAPVD1, UBE2N, LSM6,
BZW2, EHD4, ARHGEF10L, HSPA5, PRKAB1, PLA2G4B, UHRF1, PSMB2, SRSF3, WDFY1, SH3GL2, ATP6V1H, PPP1CB, SCAMP3, BCCIP, YIF1A, NECAP2, BAZ1B, RRAS2, ATG7, H1-5, ACOT13, OXSR1, STXBP3, TUBGCP2,
ARF1, HOOK1, GADD45GIP1, ARAF, TXLNG, DLD, PHGDH, GRTP1, ST13, MAPK3, LRBA, RALA, VPS33A, SELENBP1, TPM3, PPP1R9B, UBE2M, GNAI3, NAA15, PPM1A, FGD3, NUP155, ALYREF, AP3B1, PSMA6,
HNRNPK, SNAP23, VPS36, RPL5, PCNA, HMGB2, ZYX, USO1, CACYBP, EXOC3, SEC23B, KLC4, CDC42, SH3GLB2, GLYR1, AARS1, ATP6V1E1, GBF1, IQGAP1, VPS35, CENPV, SNU13, TELO2, ATM, FARSB,
COPE, ANXA5, SMAD4, ZFPL1, EIF2D, NDUFA2, OSBPL11, PSMC6, LGMN, SNX5, SUPT5H, CDK1, IQGAP3, G6PD, NRF1, SMC2, ARHGAP35, SNRNP70, RCC1, RUFY1, PDS5A, YWHAQ, RABEP1, NF1, PRPS2,
MRPS34, TFRC, RAB14, NCSTN, MAPRE1, HDAC1, GOLT1B, NUP210, VTI1A, BLOC1S2, MYOF, SEPTIN11, GART, RAB13, ANXA4, RABL2A, TKT, ILK, MAPK14, SCP2, CAPZA1, COPB2, DYNLRB1, ACOT11, WASF2,
CHD3, CFL1, FLOT2, DOCK6, PELP1, WLS, ARL8A, NEU1, EXOC7, IDI1, QARS, ATP6V0C, GPRC5A, TTI1, EPS8L2, GMPS, CALR, MRPS23, TTLL12, SGK3, NEK6, RTN3, GTPBP4, STOM, RABL6,
RPL6, TTC9C, EPN1, DUSP3, PPID, WASHC4, RAB18, CPSF7, SPECC1L, TM9SF1, ERBB3, NUP50, SMCHD1, EPS15, VAPB, PLA2G4A, SND1, CNN2, ATP6V1G1, ARHGAP18, ERGIC1, EIF5B, ARL15, TXLNA, VPS51,
YTHDF2, GOLPH3, STX17, TK1, RACGAP1, SEC61G, IMPDH2, RAB35, LEMD3, VPS16, TAOK3, CHD4, PSMB5, RAB11FIP5, AP1M2, NRBP1, STX6, MAP2K4, NAGLU, RSF1, PKN2, ARHGEF26, GNAS, HGS, EIF2B1,
ATG3, OSBPL8, ZWILCH, SNF8, PUF60, GOLGA7, KRT31, TMED1, FLNA, EXOC4, LGALS1, CCND1, MYL4, ANXA9, PPP1CA, HOOK2, DNM2, AP3M1, AFDN, MRPL13, SNX3, STAMBPL1, AP3S1, RAB1B, MAPK7,
TAP1, ILKAP, CLIC5, DHX15, SNRPB, VAV2, CLTB, PGK1, EFTUD2, ACTBL2, EXOC8, ZFYVE1, RAB8A, WDFY3, MON2, TGFBRAP1, RAE1, EPB41, GALE, APPL2, SEPTIN8, PA2G4, MAPK1, GSK3B, KIF2A,
CISD2, DTNBP1, AIDA, SH3BP1, IPO4, NARS1, GIGYF2, EXPH5, PTK2, ATP6V1B2, RPN1, SYNJ2BP, MAD2L1, ABR, KLC1, ATP6V1D, PCYOX1, SNX2, PITPNB, TBC1D10B, TJP1, SHB, PRPF19, SYNCRIP, SEL1L,
BLOC1S4, PKM, ANAPC7, USE1, RPL10A, MCM6, GLUD1, RALY, DNAJB1, SNX4, ERGIC2, RAB6A, MYH9, CSNK1A1, SF3A3, NDUFA5, APP, MVB12A, BLOC1S1, LCP1, STK38, PMF1, ATP6V1A, AP2B1, ARFGEF2,
CLTA, MDN1, XPO1, SLC3A2, MAP2K3, SNPH, ARHGAP8, USP8, SCFD2, VPS4A, TRAPPC5, NAT10, NEK9, RAB25, URGCP, RHOT1, LGR5, PDCD10, PTK2B, STAM, ESYT1, RAP1B, NEDD1, CAB39, BCAP29,
VAMP3, SF1, TSG101, ARF6, PLEKHH1, NF2, ARAP3, KIF11, SNAP29, MAPKAPK3, YWHAE, EIF2S3, ENO1, COPZ1, MAPK8IP3, ARAP1, U2AF1, TMED10, KRT10, MAPK13, SWAP70, TRAPPC3, MAPK8, TUBB6, PLEKHF2,
CORO1B, VAMP7, ECPAS, DDX6, CDIPT, RAP1GDS1, SMC3, RHEB, SEPTIN14, CDK5, VPS25, TRRAP, CUX1, GDI2, STAT1, ATP6V1C2, AKR1C1, EXOC5, TBC1D1, RPL24, SYK, GNA11, ALDOA, STAT3, RPS26,
EIF2B5, CDK4, COG5, RAB5C, EEF2, DCTN3, SRP14, PSMD11, CCDC50, CCT4, ADRM1, BROX, CLIC2, FUS, TRAPPC4, SRI, POLR1C, MAP2K2, STAT5A, CSNK1D, ANXA6, PDCD4, NSF, PHLDA2, CDC42SE2,
RPS16, STX7, ABCF1, HSPA1B, SNX1, ERGIC3, RPS24, SEPTIN10, PLEKHG3, ANP32B, VCL, SFT2D3, BCAP31, RAB3GAP2, STOML2, ITPK1, GOSR1, VTI1B, STAT6, PDLIM5, SNRPA, DDX47, CLTC, TBC1D17, SCRIB,
CLNS1A

Gene list: NAPG
N-ethylmaleimide-sensitive factor attachment protein, gamma. This gene encodes soluble NSF attachment protein gamma. The soluble NSF attachment proteins (SNAPs) enable N-ethyl-maleimide-sensitive fusion protein (NSF) to bind to target membranes. NSF and SNAPs appear to be general components of the intracellular membrane fusion apparatus, and their action at specific sites of fusion must be controlled by SNAP receptors particular to the membranes being fused. The product of this gene mediates platelet exocytosis and controls the membrane fusion events of this process.[provided by RefSeq, Dec 2008] (NCBI Entrez Gene Database, 8774)
Link: http://www.ncbi.nlm.nih.gov/gene/8774
